Organism: Mus musculus
Source: Rat Genome Database disease ontology annotations
Evidence codes: IAGP association of genotype and phenotype; IEP expression pattern; IMP mutant phenotype; ISO sequence orthology

Genes annotated directly (84):
- Abcc1 (ATP-binding cassette, sub-family C member 1): IMP PMID:11238654
- Ace2 (angiotensin converting enzyme 2): IEP PMID:31645418
- Ager (advanced glycosylation end product-specific receptor): severity, IAGP PMID:21629785
- C3 (complement component 3): IMP PMID:16014897
- C3ar1 (complement component 3a receptor 1): IMP PMID:16461429
- Cat (catalase): ISO PMID:19842849
- Ccl19 (C-C motif chemokine ligand 19): IEP PMID:20176793
- Ccl2 (C-C motif chemokine ligand 2): IMP PMID:20042590
- Ccl4 (C-C motif chemokine ligand 4): IEP PMID:20483921
- Ccr2 (C-C motif chemokine receptor 2): IMP PMID:20042590
- Ccr7 (C-C motif chemokine receptor 7): IMP PMID:20176793
- Cd14 (CD14 antigen): IMP PMID:16210672
- Cd40 (CD40 antigen): IEP PMID:20102413
- Cd80 (CD80 antigen): IEP PMID:20949109
- Chuk (conserved helix-loop-helix ubiquitous kinase): IEP PMID:18643924
- Csf3 (colony stimulating factor 3 (granulocyte)): disease progression, ISO PMID:21373266 | treatment, ISO PMID:12352049
- Csf3r (colony stimulating factor 3 receptor): disease progression, IMP PMID:17185469
- Cxcl1 (C-X-C motif chemokine ligand 1): IEP PMID:21723409; ISO PMID:11052817
- Cxcl10 (C-X-C motif chemokine ligand 10): IEP PMID:15618188 | severity, IMP PMID:16299319
- Cxcl11 (chemokine (C-X-C motif) ligand 11): IEP PMID:15618188
- Cxcl2 (C-X-C motif chemokine ligand 2): IEP PMID:21723409; ISO PMID:11052817 | severity, IEP PMID:19239431
- Cxcl3 (C-X-C motif chemokine ligand 3): ISO PMID:11052817
- Cxcl5 (C-X-C motif chemokine ligand 5): IEP PMID:19846873
- Cxcl9 (C-X-C motif chemokine ligand 9): IEP PMID:15618188
- Cxcr3 (C-X-C motif chemokine receptor 3): IMP PMID:15618188
- Cyp2j6 (cytochrome P450, family 2, subfamily j, polypeptide 6): ISO PMID:14766666
- Cyp2j9 (cytochrome P450, family 2, subfamily j, polypeptide 9): ISO PMID:14766666
- Defb3 (defensin beta 3): ISO PMID:10213993
- Defb4 (defensin beta 4): ISO PMID:10213993
- F2 (coagulation factor II): ISO PMID:21897338
- Fcgr3 (Fc receptor, IgG, low affinity III): IMP PMID:17975174
- Foxp3 (forkhead box P3): severity, IEP PMID:25398094
- Gp1ba (glycoprotein 1b, alpha polypeptide): exacerbates, IMP PMID:27845343
- Grk2 (G protein-coupled receptor kinase 2): ISO PMID:24465168
- Hc (hemolytic complement): IMP PMID:17975174
- Icam1 (intercellular adhesion molecule 1): IEP PMID:19846873
- Ifnar1 (interferon (alpha and beta) receptor 1): severity, IMP PMID:19487810
- Ifng (interferon gamma): severity, IEP PMID:25398094
- Il10 (interleukin 10): severity, IEP PMID:25398094
- Il15 (interleukin 15): IMP PMID:17911627
- Il17a (interleukin 17A): IMP PMID:18802100 | severity, IEP PMID:25398094
- Il17f (interleukin 17F): treatment, ISO PMID:31614857
- Il18 (interleukin 18): IMP PMID:17664259
- Il1b (interleukin 1 beta): IMP PMID:18596024 | severity, IEP PMID:25398094 | treatment, ISO PMID:7546648
- Il1rl1 (interleukin 1 receptor-like 1): IMP PMID:20959556 | treatment, ISO PMID:29508184
- Il1rn (interleukin 1 receptor antagonist): IMP PMID:18322242; IMP PMID:18596024
- Il22 (interleukin 22): IMP PMID:21178015
- Il6 (interleukin 6): severity, IEP PMID:25398094
- Irak3 (interleukin-1 receptor-associated kinase 3): IMP PMID:20439918; IMP PMID:28120642
- Irf1 (interferon regulatory factor 1): IMP PMID:11854220
- Irf3 (interferon regulatory factor 3): IMP PMID:20720199
- Itgb3 (integrin beta 3): ISO PMID:15114484
- Lbp (lipopolysaccharide binding protein): severity, ISO PMID:24120359
- Lep (leptin): IMP PMID:11937559
- Mapk8 (mitogen-activated protein kinase 8): severity, IMP PMID:22514650
- Mbl2 (mannose-binding lectin (protein C) 2): ISO PMID:18641104
- Mc1r (melanocortin 1 receptor): IMP PMID:18304533
- Mmp9 (matrix metallopeptidase 9): IMP PMID:17202364; ISO PMID:19535150
- Mpo (myeloperoxidase): ISO PMID:11269653
- Nod1 (nucleotide-binding oligomerization domain containing 1): IMP PMID:19360122
- Nod2 (nucleotide-binding oligomerization domain containing 2): IMP PMID:19360122
- Pdpn (podoplanin): ISO PMID:7864138
- Pecam1 (platelet/endothelial cell adhesion molecule 1): ISO PMID:12524254
- Pgf (placental growth factor): IEP PMID:16702604
- Pten (phosphatase and tensin homolog): ameliorates, IMP PMID:21527775
- Ripk3 (receptor-interacting serine-threonine kinase 3): ameliorates, IMP PMID:28387756
- Rorc (RAR-related orphan receptor gamma): severity, IEP PMID:25398094
- Serpine1 (serine (or cysteine) peptidase inhibitor, clade E, member 1): severity, IMP PMID:17032919
- Sftpa1 (surfactant associated protein A1): ISO PMID:12169586
- Sftpb (surfactant associated protein B): ISO PMID:12169586; ISO PMID:15271694
- Sftpc (surfactant associated protein C): IMP PMID:18566429; ISO PMID:12169586
- Sftpd (surfactant associated protein D): ISO PMID:12169586; ISO PMID:15271694
- Stat3 (signal transducer and activator of transcription 3): IMP PMID:18192501
- Tgfb1 (transforming growth factor, beta 1): severity, IEP PMID:25398094
- Tlr2 (toll-like receptor 2): IMP PMID:18768871; ISO PMID:19844782
- Tlr4 (toll-like receptor 4): IMP PMID:16210672; IMP PMID:20650991
- Tlr5 (toll-like receptor 5): IMP PMID:19801452
- Tlr6 (toll-like receptor 6): ISO PMID:19844782
- Tlr9 (toll-like receptor 9): IMP PMID:20360853
- Tnf (tumor necrosis factor): disease progression, ISO PMID:10650487 | severity, IMP PMID:12958055 | treatment, IMP PMID:9310939; ISO PMID:7546648
- Tnfrsf1a (tumor necrosis factor receptor superfamily, member 1a): IEP PMID:19842848
- Tnfrsf1b (tumor necrosis factor receptor superfamily, member 1b): IEP PMID:19842848
- Trem1 (triggering receptor expressed on myeloid cells 1): ameliorates, ISO PMID:16960786 | severity, ISO PMID:22996209; ISO PMID:24465168
- Zc3h12a (zinc finger CCCH type containing 12A): IMP PMID:29695841

Further genes annotated to more specific terms (81):
- Inhba (inhibin beta-A)
- Tcf7 (transcription factor 7, T cell specific)
- Lztr1 (leucine-zipper-like transcriptional regulator, 1)
- Il1a (interleukin 1 alpha)
- Pdcd1 (programmed cell death 1)
- Cd86 (CD86 antigen)
- Cftr (CF transmembrane conductance regulator)
- Hdc (histidine decarboxylase)
- Cxcr2 (C-X-C motif chemokine receptor 2)
- Chi3l1 (chitinase 3 like 1)
- Eif2s3x (eukaryotic translation initiation factor 2, subunit 3, structural gene X-linked)
- Chit1 (chitinase 1)
- Chat (choline O-acetyltransferase)
- Crhr2 (corticotropin releasing hormone receptor 2)
- Fcer2a (Fc receptor, IgE, low affinity II, alpha polypeptide)
- Il33 (interleukin 33)
- Ada (adenosine deaminase)
- Mapk1 (mitogen-activated protein kinase 1)
- Alox5 (arachidonate 5-lipoxygenase)
- Flt1 (FMS-like tyrosine kinase 1)
- Col6a1 (collagen, type VI, alpha 1)
- Marco (macrophage receptor with collagenous structure)
- Atm (ataxia telangiectasia mutated)
- Cx3cl1 (C-X3-C motif chemokine ligand 1)
- Ms4a1 (membrane-spanning 4-domains, subfamily A, member 1)
- Lamp1 (lysosomal-associated membrane protein 1)
- Masp2 (MBL associated serine protease 2)
- Nos2 (nitric oxide synthase 2, inducible)
- Clec5a (C-type lectin domain family 5, member a)
- Itgb2 (integrin beta 2)
- Prkn (parkin RBR E3 ubiquitin protein ligase)
- Il23a (interleukin 23, alpha subunit p19)
- Ifngr2 (interferon gamma receptor 2)
- Crhr1 (corticotropin releasing hormone receptor 1)
- Hmox1 (heme oxygenase 1)
- Fgd1 (FYVE, RhoGEF and PH domain containing 1)
- Il22ra2 (interleukin 22 receptor, alpha 2)
- Cd274 (CD274 antigen)
- Cd209b (CD209b antigen)
- Tcl1 (T cell lymphoma breakpoint 1)
- Col6a2 (collagen, type VI, alpha 2)
- Pld4 (phospholipase D family member 4)
- Upf3b (UPF3 regulator of nonsense transcripts homolog B (yeast))
- Ccl5 (C-C motif chemokine ligand 5)
- Galc (galactosylceramidase)
- Ido2 (indoleamine 2,3-dioxygenase 2)
- Pmp22 (peripheral myelin protein 22)
- Tnfrsf13c (tumor necrosis factor receptor superfamily, member 13c)
- Lcn2 (lipocalin 2)
- Ccl8 (C-C motif chemokine ligand 8)
- Plac8 (placenta-specific 8)
- Pik3cd (phosphatidylinositol-4,5-bisphosphate 3-kinase catalytic subunit delta)
- Fn1 (fibronectin 1)
- Pik3cg (phosphatidylinositol-4,5-bisphosphate 3-kinase catalytic subunit gamma)
- Ccr5 (C-C motif chemokine receptor 5)
- Ncr1 (natural cytotoxicity triggering receptor 1)
- Hp (haptoglobin)
- Il15ra (interleukin 15 receptor, alpha chain)
- Sirt1 (sirtuin 1)
- Cxcl15 (C-X-C motif chemokine ligand 15)
- Col3a1 (collagen, type III, alpha 1)
- Aicda (activation-induced cytidine deaminase)
- Atp1b2 (ATPase, Na+/K+ transporting, beta 2 polypeptide)
- Ace (angiotensin I converting enzyme)
- Htra3 (HtrA serine peptidase 3)
- Crp (C-reactive protein, pentraxin-related)
- Prps1 (phosphoribosyl pyrophosphate synthetase 1)
- Akt1 (Akt serine/threonine kinase 1)
- Dnase1l3 (deoxyribonuclease 1-like 3)
- Slc35a2 (solute carrier family 35 (UDP-galactose transporter), member A2)
- Edn1 (endothelin 1)
- Il17c (interleukin 17C)
- Il13 (interleukin 13)
- Lepr (leptin receptor)
- Sting1 (stimulator of interferon response cGAMP interactor 1)
- Btk (Bruton agammaglobulinemia tyrosine kinase)
- Spib (Spi-B transcription factor (Spi-1/PU.1 related))
- Ifngr1 (interferon gamma receptor 1)
- Mapk3 (mitogen-activated protein kinase 3)
- Ptpn11 (protein tyrosine phosphatase, non-receptor type 11)
- Ido1 (indoleamine 2,3-dioxygenase 1)

Disease: bacterial pneumonia
A pneumonia involving inflammation of the lungs caused by bacteria.
Identifier: DOID:874
Synonyms: bacterial pneumonias; gram-negative pneumonia; pneumonia due to other gram-negative bacteria
Parent terms: is a pneumonia; is a Bacterial Lung Diseases
Child terms with annotated genes: Chlamydia pneumonia (6); Streptococcus pneumonia (16); aspiration pneumonia (15); Legionnaires' disease (15); Klebsiella pneumonia (9); Mycoplasma pneumoniae pneumonia (32); Staphylococcal Pneumonia (15); Pneumococcal Pneumonia (36)
